Organism: Homo sapiens
Source: Enrichr library GO Biological Process 2026
Set type: genes annotated to a Gene Ontology biological process
Resource: http://www.geneontology.org/

Genes (128):
- KLHL22 (kelch like family member 22)
- RAB11A (RAB11A, member RAS oncogene family)
- SKA1 (spindle and kinetochore associated complex subunit 1)
- H3Y1 (H3.Y histone 1)
- NCAPD3 (non-SMC condensin II complex subunit D3)
- PHF13 (PHD finger protein 13)
- MAP9 (microtubule associated protein 9)
- NCAPH (non-SMC condensin I complex subunit H)
- SMC4 (structural maintenance of chromosomes 4)
- CHMP7 (charged multivesicular body protein 7)
- SMC3 (structural maintenance of chromosomes 3)
- INO80 (INO80 complex ATPase subunit)
- ABRAXAS1 (abraxas 1, BRCA1 A complex subunit)
- KIF3B (kinesin family member 3B)
- DCTN2 (dynactin subunit 2)
- SKA3 (spindle and kinetochore associated complex subunit 3)
- TTN (titin)
- KIF22 (kinesin family member 22)
- SPICE1 (spindle and centriole associated protein 1)
- KPNB1 (karyopherin subunit beta 1)
- RRS1 (regulator of ribosome synthesis 1)
- NUSAP1 (nucleolar and spindle associated protein 1)
- KIF2A (kinesin family member 2A)
- KIFC1 (kinesin family member C1)
- CHMP1A (charged multivesicular body protein 1A)
- EML4 (EMAP like 4)
- CHMP1B (charged multivesicular body protein 1B)
- INCENP (inner centromere protein)
- GOLGA2 (golgin A2)
- AURKB (aurora kinase B)
- NCAPD2 (non-SMC condensin I complex subunit D2)
- NUDC (nuclear distribution C, dynein complex regulator)
- SMC2 (structural maintenance of chromosomes 2)
- H3-7 (H3.7 histone (putative))
- OFD1 (OFD1 centriole and centriolar satellite protein)
- MZT1 (mitotic spindle organizing protein 1)
- NCAPG (non-SMC condensin I complex subunit G)
- MISP (mitotic spindle positioning)
- VPS4B (vacuolar protein sorting 4 homolog B)
- CHMP2B (charged multivesicular body protein 2B)
- CHMP5 (charged multivesicular body protein 5)
- AKAP8 (A-kinase anchoring protein 8)
- ESPL1 (extra spindle pole bodies like 1, separase)
- VPS4A (vacuolar protein sorting 4 homolog A)
- TENT4A (terminal nucleotidyltransferase 4A)
- CDC23 (cell division cycle 23)
- H2BW1 (H2B.W histone 1)
- KNTC1 (kinetochore associated 1)
- WAPL (WAPL cohesin release factor)
- KIF15 (kinesin family member 15)
- CENPK (centromere protein K)
- TEX14 (testis expressed 14, intercellular bridge forming factor)
- CDCA8 (cell division cycle associated 8)
- SPAG5 (sperm associated antigen 5)
- KIF25 (kinesin family member 25)
- CLASP1 (cytoplasmic linker associated protein 1)
- H3-3A (H3.3 histone A)
- NCAPH2 (non-SMC condensin II complex subunit H2)
- DLGAP5 (DLG associated protein 5)
- NCAPG2 (non-SMC condensin II complex subunit G2)
- ABRAXAS2 (abraxas 2, BRISC complex subunit)
- SEH1L (SEH1 like nucleoporin)
- AAAS (aladin WD repeat nucleoporin)
- KIF18A (kinesin family member 18A)
- CENPA (centromere protein A)
- SPDL1 (spindle apparatus coiled-coil protein 1)
- ANKRD53 (ankyrin repeat domain 53)
- CCDC66 (coiled-coil domain containing 66)
- PINX1 (PIN2 (TERF1) interacting telomerase inhibitor 1)
- SKA2 (spindle and kinetochore associated complex subunit 2)
- CHMP2A (charged multivesicular body protein 2A)
- KIF11 (kinesin family member 11)
- LSM14A (LSM14A mRNA processing body assembly factor)
- BECN1 (beclin 1)
- PDCD6IP (programmed cell death 6 interacting protein)
- RHOA (ras homolog family member A)
- RANGRF (RAN guanine nucleotide release factor)
- PSRC1 (proline and serine rich coiled-coil 1)
- STAG2 (STAG2 cohesin complex component)
- CLASP2 (cytoplasmic linker associated protein 2)
- STAG1 (STAG1 cohesin complex component)
- CHMP4C (charged multivesicular body protein 4C)
- H3Y2 (H3.Y histone 2)
- ZW10 (zw10 kinetochore protein)
- CENPE (centromere protein E)
- BIRC5 (baculoviral IAP repeat containing 5)
- EML3 (EMAP like 3)
- KNL1 (kinetochore scaffold 1)
- CCNB1 (cyclin B1)
- PIBF1 (progesterone immunomodulatory binding factor 1)
- CHMP4B (charged multivesicular body protein 4B)
- CUL3 (cullin 3)
- CHMP3 (charged multivesicular body protein 3)
- SMC1A (structural maintenance of chromosomes 1A)
- KIF14 (kinesin family member 14)
- AKAP8L (A-kinase anchoring protein 8 like)
- CCDC61 (coiled-coil domain containing 61)
- DIS3L2 (DIS3 like 3'-5' exoribonuclease 2)
- TPX2 (TPX2 microtubule nucleation factor)
- RAN (RAN, member RAS oncogene family)
- CHEK2 (checkpoint kinase 2)
- KIF2C (kinesin family member 2C)
- CEP192 (centrosomal protein 192)
- FLNA (filamin A)
- MIS12 (MIS12 kinetochore complex component)
- KMT5A (lysine methyltransferase 5A)
- PRC1 (protein regulator of cytokinesis 1)
- CHMP6 (charged multivesicular body protein 6)
- KIF23 (kinesin family member 23)
- CEP55 (centrosomal protein 55)
- UHRF1 (ubiquitin like with PHD and ring finger domains 1)
- PLK1 (polo like kinase 1)
- TUBG2 (tubulin gamma 2)
- PPP1CC (protein phosphatase 1 catalytic subunit gamma)
- ZWINT (ZW10 interacting kinetochore protein)
- H3-5 (H3.5 histone)
- BOD1 (biorientation of chromosomes in cell division 1)
- CENPI (centromere protein I)
- WRAP73 (WD repeat containing, antisense to TP73)
- ARHGEF10 (Rho guanine nucleotide exchange factor 10)
- KNSTRN (kinetochore localized astrin (SPAG5) binding protein)
- NUP62 (nucleoporin 62)
- TUBG1 (tubulin gamma 1)
- BCCIP (BRCA2 and CDKN1A interacting protein)
- ZNF207 (zinc finger protein 207)
- NDC80 (NDC80 kinetochore complex component)
- KIF18B (kinesin family member 18B)
- CHMP4A (charged multivesicular body protein 4A)

Set: Mitotic Sister Chromatid Segregation (GO:0000070)
